Organism: Schizosaccharomyces pombe
Source: PomBase single-locus phenotype annotations

Genes whose perturbation gives this phenotype (3):
- nc-pho1 (ncRNA): nc-pho1delta (deletion, Chromatin immunoprecipitation experiment) PMID:32415063
- clr4 (histone lysine H3-K9 methyltransferase (Suv39) Clr4): clr4-G341D (amino_acid_mutation, Not assayed or wild type, Western blot assay) PMID:11242054
- rad26 (ATR checkpoint kinase regulatory subunit Rad26): rad26delta (deletion, Co-immunoprecipitation experiment) PMID:17531813

Further genes annotated to more specific terms (50):
rad21, ers1, cut8, mmi1, res2, hsk1, cdc20, mis16, sim4, scm3, orc1, bub1, mat2-Pi, drc1, abo1, tra1, rik1, mis18, chp2, oxs1, swi6, mcb1, fim1, cdc10, rad4,
sld3, ago1, mcm4, rep2, tas3, chp1, mat1-Mi, mis6, php2, raf1, nrm1, mid1, dcr1, rdp1, res1, mis19, dpb2, raf2, php5, cnp1, mcl1, cdc18, taz1, moc3, clr3

Phenotype: abolished protein localization to chromatin
A cell phenotype in which the localization of a protein to chromatin is abolished.
Identifier: FYPO:0001678
Synonyms: abolished protein localisation to chromatin; protein localization to chromatin abolished
Parent terms: is a abnormal protein localization to chromatin
Child terms with annotated genes: abolished protein localization to chromatin during vegetative growth (39); abolished protein localization to chromatin during premeiotic DNA replication (1); abolished protein localization to chromatin during S phase of meiotic cell cycle (1); abolished protein localization to pericentric heterochromatin during vegetative growth (16); abolished protein localization to subtelomeric heterochromatin (4); abolished protein localization to chromatin during meiosis I (2)
